GO term: chiasma
Species: Arabidopsis thaliana
Database: Gene Ontology annotations
Description: A connection formed between chromatids, visible during meiosis, thought to be the point of the interchange involved in crossing-over.
Identifier: GO:0005712
Parent terms: is a cellular anatomical structure; part of condensed nuclear chromosome
Aspect: cellular component
Evidence codes: IEA electronic annotation; ISS sequence or structural similarity

Genes annotated directly (1):
- HEI10 (RING/U-box superfamily protein): located in, ISS; IEA
